Organism: Homo sapiens
Source: miEAA, miRWalk GO mature

microRNAs (31):
hsa-miR-192-5p, hsa-miR-32-5p, hsa-miR-769-3p, hsa-miR-615-3p, hsa-miR-375-3p, hsa-miR-183-5p, hsa-miR-200b-3p, hsa-miR-9-3p, hsa-miR-335-5p, hsa-miR-7-5p, hsa-miR-215-5p, hsa-miR-1-3p, hsa-miR-484, hsa-miR-124-3p, hsa-miR-26a-5p, hsa-miR-30c-5p, hsa-miR-877-3p, hsa-miR-200a-3p, hsa-miR-30a-5p, hsa-miR-769-5p, hsa-miR-25-3p, hsa-miR-186-5p, hsa-miR-204-5p, hsa-miR-33a-5p, hsa-miR-218-5p,
hsa-miR-155-5p, hsa-miR-141-3p, hsa-miR-200c-3p, hsa-miR-26b-5p, hsa-miR-429, hsa-miR-16-5p

microRNA set: GO0030056 hemidesmosome
